B cell - Kidney
Homo sapiens, Enrichr library HuBMAP ASCTplusB augmented 2022

Set type: marker genes of a cell type
Resource: https://hubmapconsortium.github.io/ccf-asct-reporter/

Genes (103):
ACKR1, ACSM5, ADORA3, ALDOB, C11orf21, C1QA, C1QB, C1QC, C7, CCL19, CCL21, CCR2, CCR5, CCR7, CD1C, CD1E, CD2, CD244, CD300LF, CD3D, CD3E, CD48, CD53, CD79A, CLEC10A,
CLEC3B, CMKLR1, CXCL9, CYP4A11, DOK2, DPT, F13A1, FCER1A, FCGR2B, FCGR3A, FHL5, FOLR2, GIMAP5, GIMAP7, GSTA1, GZMA, GZMK, HLA-DRA, IGHA1, IGHA2, IGHD, IGHG1, IGHG2, IGHG3, IGHG4,
IGHM, IGKC, IGKV1-5, IGKV3-11, IGKV3-15, IGKV3-20, IGKV4-1, IGLC1, IGLC2, IGLC3, IGLL5, IGLV1-40, IGLV1-44, IGLV2-11, IGLV2-14, IGLV2-23, IGLV2-8, IGLV3-21, IGLV6-57, IRAG2, ITGAL, JAML, JCHAIN, LY86, LYZ,
MNDA, MPEG1, MS4A1, MS4A4A, NAT8, NAT8B, NCF4, P2RY10, PAH, PARVG, PRF1, RAMP3, RASAL3, RORC, SASH3, SELP, SIT1, SLAMF1, SLC22A2, SLC5A10, SPARCL1, STAP1, TIFAB, TYROBP, UBASH3A,
VSIG4, WDFY4, ZNF831
